Organism: Homo sapiens
Source: miEAA, NPInter mature

microRNAs (10):
- hsa-miR-3167
- hsa-miR-1224-3p
- hsa-miR-320c
- hsa-miR-320d
- hsa-miR-371a-3p
- hsa-miR-320b
- hsa-miR-146a-3p
- hsa-miR-4429
- hsa-miR-146b-5p
- hsa-miR-330-3p

microRNA set: MIR146A
